# Tpd52

Organism: Mus musculus
Source: miEAA, miRTarBase mature

microRNAs (2):
- mmu-miR-26a-5p
- mmu-miR-340-5p
